# positive regulation of nuclear-transcribed mRNA poly(A) tail shortening

Organism: Xenopus laevis
Source: Gene Ontology annotations
Aspect: biological process
Evidence codes: ISS sequence or structural similarity

Any process that increases the frequency, rate or extent of poly(A) tail shortening of a nuclear-transcribed mRNA. Poly(A) tail shortening is the decrease in length of the poly(A) tail of an mRNA from full length to an oligo(A) length.

Genes annotated directly: acts upstream of or within, ISS (4):
pabpc1.L, pabpc1.S, cnot7.S, ago2.L

Identifier: GO:0060213
Parent terms: is a regulation of nuclear-transcribed mRNA poly(A) tail shortening; is a positive regulation of mRNA catabolic process
Regulates: positively regulates nuclear-transcribed mRNA poly(A) tail shortening
